Organism: Canis lupus familiaris
Source: Gene Ontology annotations
Aspect: molecular function
Evidence codes: IEA electronic annotation

Genes annotated directly (1):
- DHTKD1: enables, IEA

GO term: 2-oxoadipate dehydrogenase activity
Catalysis of the reaction: 2-oxoadipate + H+ + N(6)-[(R)-lipoyl]-L-lysyl-[dihydrolipoyllysine-residue succinyltransferase] = CO2 + N(6)-[(R)-S(8)-glutaryldihydrolipoyl]-L-lysyl-[dihydrolipoyllysine-residue succinyltransferase].
Identifier: GO:0160166
Parent terms: is a oxidoreductase activity, acting on the aldehyde or oxo group of donors, disulfide as acceptor
